Organism: Mus musculus
Source: miEAA, GO Annotations indirect mature

microRNAs (1):
- mmu-miR-181a-5p

microRNA set: ganglioside GM1 transport to membrane (GO:1905572)
